Organism: Homo sapiens
Source: miEAA, miRTarBase mature

microRNAs (1):
- hsa-miR-26b-5p

microRNA set: CACNB4
